Organism: Mus musculus
Source: Gene Ontology annotations
Aspect: biological process
Evidence codes: IBA biological aspect of ancestor; IDA direct assay; IEA electronic annotation; IGI genetic interaction; IMP mutant phenotype; ISO sequence orthology; ISS sequence or structural similarity

Genes annotated directly (14):
- Smyd1 (SET and MYND domain containing 1): involved in, IEA; ISO
- Piezo1 (piezo-type mechanosensitive ion channel component 1): involved in, IMP PMID:29799007; ISO
- Neu2 (neuraminidase 2): involved in, ISO
- Atp11a (ATPase, class VI, type 11A): involved in, IMP PMID:29799007; IEA; ISO
- Cav3 (caveolin 3): acts upstream of or within, IMP (positively regulates myotube differentiation) PMID:14517320
- Mmp14 (matrix metallopeptidase 14 (membrane-inserted)): involved in, IMP PMID:21572390
- Rbm24 (RNA binding motif protein 24): involved in, ISS; IBA; IEA; ISO
- Thra (thyroid hormone receptor alpha): acts upstream of or within, IDA PMID:16322094
- Mapk14 (mitogen-activated protein kinase 14): involved in, IMP PMID:22847234
- Myog (myogenin): involved in, IDA PMID:22847234
- Csrp3 (cysteine and glycine-rich protein 3): acts upstream of or within, ISO
- Mtor (mechanistic target of rapamycin kinase): acts upstream of or within, IGI with Plpp7 PMID:19704009
- Maml1 (mastermind like transcriptional coactivator 1): involved in, IGI with UniProtKB:Q92585 PMID:16510869; IEA; ISO
- Mamstr (MEF2 activating motif and SAP domain containing transcriptional regulator): acts upstream of or within, IGI with Myod1 PMID:16818234

Further genes annotated to more specific terms (2):
- Cyp26b1 (cytochrome P450, family 26, subfamily b, polypeptide 1)
- Tbx1 (T-box 1)

GO term: positive regulation of myotube differentiation
Any process that activates, maintains or increases the frequency, rate or extent of myotube differentiation. Myotube differentiation is the process in which a relatively unspecialized cell acquires specialized features of a myotube cell. Myotubes are multinucleated cells that are formed when proliferating myoblasts exit the cell cycle, differentiate and fuse.
Identifier: GO:0010831
Parent terms: is a regulation of myotube differentiation; is a positive regulation of striated muscle cell differentiation
Regulates: positively regulates myotube differentiation
Child terms with annotated genes: positive regulation of skeletal muscle fiber differentiation (3)
